regulation of vesicle size
Homo sapiens, Harmonizome dataset GO Biological Process Annotations 2025

Any process that modulates the size of a vesicle. (Gene Ontology, GO_0097494)

Link: http://amigo.geneontology.org/amigo/term/GO:0097494
Set type: biological process
Association: gene-biological process associations from curated gene annotations
Measurement: association by literature curation

Genes (16):
- ALS2 (alsin Rho guanine nucleotide exchange factor ALS2)
- AP2M1 (adaptor related protein complex 2 subunit mu 1)
- BLOC1S1 (biogenesis of lysosomal organelles complex 1 subunit 1)
- BLOC1S2 (biogenesis of lysosomal organelles complex 1 subunit 2)
- BORCS5 (BLOC-1 related complex subunit 5)
- BORCS6 (BLOC-1 related complex subunit 6)
- BORCS7 (BLOC-1 related complex subunit 7)
- BORCS8 (BLOC-1 related complex subunit 8)
- DNM1 (dynamin 1)
- KXD1 (KxDL motif containing 1)
- PICALM (phosphatidylinositol binding clathrin assembly protein)
- RAB22A (RAB22A, member RAS oncogene family)
- RAB3B (RAB3B, member RAS oncogene family)
- RAB5A (RAB5A, member RAS oncogene family)
- RIN3 (Ras and Rab interactor 3)
- SNAPIN (SNAP associated protein)
